Set: Chromosome 3 trisomy 3p
Species: Homo sapiens
Database: Enrichr library Rare Diseases AutoRIF Gene Lists
Set type: genes associated with a disease
Resource: https://amp.pharm.mssm.edu/geneshot/

Genes (11):
CNTN4, CRBN, CCS, SRGAP3, CHL1, ITPR1, FLNB, LRRN1, NODAL, SHH, PTER
